GLIS2 (GLIS family zinc finger 2) (part 2 of 2)
Homo sapiens, TFLink, small- and large-scale evidence

Targets, continued:
GDF5, RAB34, SACM1L, TDP2, IL11RA, UBE2E1, PDGFA, EPHA10, YPEL4, CCDC117, ZNF860, PDLIM7, CLASP2, CLCC1, INTS4, TMEM198, CERS5, TNFRSF10D, KDM4B, TMC5, CLCN6, ARPC4, PCDH15, CIMAP3, WDR59,
DCUN1D3, UBE2R2, CASC3, NAGK, BORA, MTRES1, RUSC1, PNPLA8, NCAPD3, SAMD11, ALS2, CPLANE1, EPC1, APBB1, PNRC2, PRMT9, YIPF1, HS3ST3B1, SNX21, OLIG1, WDR53, SERPINB6, PPAN, JUN, VTN,
HMG20A, COPS5, SIK3, SYT1, ACAP3, MAP3K21, EPB41L4A, CDIP1, MIER3, USP10, SHMT1, SLC4A8, ENTPD8, ZNF596, ZNF134, RMP64, H2AZ1, TMEM229A, UBE2O, ZNF227, FBXO36, HSPE1, MICOS13, PITX3, SMPD4,
SLC25A1, BLOC1S2, SLC44A3, EZR, BTN2A1, PABPC1L, JADE1, UBALD2, KMT2D, SLC27A3, B4GALNT4, TMEM203, TIPIN, SMARCD3, TMEM184B, CBLL1, RPS19, VAMP7, COL5A1, TDRD3, HMMR, DPH1, TOM1L2, LRRN2, TMEM70,
RFX1, DLX6, EGLN2, SOWAHC, BAZ2A, IMPDH1, VRK2, TMEM259, NTNG1, DDX17, ZNF653, XRRA1, FNDC3A, ZZZ3, DLG4, SLC35F2, OPTN, GPALPP1, GAREM1, ORMDL1, DNMT3A, LRP10, PLD1, EXOC4, DHRS13,
DPYSL2, BLOC1S1, BCL9L, LMNTD1, CMC2, MAN1B1, DCAF11, ZFP14, RUFY2, INSM1, STX11, EIF4G3, GTF2E1, IMPACT, SRRM2, QTGAL, MARCKSL1, SPATA1, PKP2, FANCA, BCAR1, MAP3K12, DNAI7, SLC26A6, CBLN1,
DENND4C, NEK8, NR1D2, DYNC2I1, NBEAL2, PPP4R3A, DSE, USP47, MAP3K8, RPL37, NOP10, RALGPS1, HOXA11, DBT, SENP6, VTI1A, PTMS, ANKRA2, NANOS1, TSLIG1, DNAJC7, TIPE1, HTR5A, MPST, RBPJ,
KAT8, TUSC1, IFI27L1, ZNF106, RABEP1, IST1, ITPRIPL2, MAPK8, PDCD4, FNDC4, TOGARAM1, RASSF10, NOSIP, TMEM121, PRDX4, PRKCSH, USP12, RFX3, AP5S1, CFAP206, RELL2, C6orf58, MYO15B, CACNB2, WASF2,
PCMTD2, PEAK1, TUBB3, B3GNT4, LPCAT3, BARX1, AP1AR, ZCCHC9, MTOR, CHLSN, ACIN1, ANAPC11, NECTIN2, CHP2, AANAT, IRAK1, CRHR1, MEF2D, ALKBH2, SLC32A1, C9, SLC39A7, ERBIN, CTBP2, MRRF,
AHDC1, ACTR2, MYCBP, ATXN1, CPAP, COA3, RPS10, CUL4A, RBL1, ATP6V1G2-DDX39B, TLE6, PCID2, IL5, ABLIM3, FARS2, CSNK1E, SPAG9, PMS2, ARHGEF37, CACNA1H, TMEM268, TBC1D22A, ATP23, ZBTB44, ZFP36,
SPAG1, IL13RA1, C4orf33, ST7L, GEMIN8, CCDC192, NCAPG2, TMSB15B, LMNTD2, ZCCHC18, G0S2, ADCY9, EXD2, DNM1, STARD9, CEP57L1, ZFYVE19, BRINP2, RBMS1, USPL1, SLC3A2, PIGZ, EFCAB14, SLC18B1, IHH,
MMACHC, BLTP1, MTA1, CHERP, MAPT, ADAMTS1, CPTP, ALG9, DYNC1LI1, UBL4A, RSRP1, ARHGEF19, KLF14, TMEM63B, MICU1, SEMA4G, PPP6C, RPS27A, NRP2, RAPGEF2, GATA4, NOL11, ADAMTS10, RAB6B, EYA1,
NFAT5, TFCP2, RPL10A, MET, SRCIN1, PHB2, ZNF608, ABHD14B, CBX5, MALSU1, PGBD1, MMUT, BARHL2, HMGB1, IFT20, ABT1, NUDT11, CCT8, MLX, HBM, EMILIN2, ELL, GRAMD1A, TAB2, ST3GAL5,
PPM1N, EEPD1, PBX3, LRRC42, BSCL2, TTC7B, CBFA2T2, PWWP3A, CEP250, MAPK10, THAP2, STX2, CFAP161, TNRC6C, SAP18, NSUN2, CDH23, MTMR8, TMEM245, ATXN7L2, TP53RK, TRPM6, RANBP10, CHMP3, ZNF395,
TLL2, TNRC6B, MAP3K13, THTPA, EEA1, EPHA5, INSIG1, CEP57, CLP1, LRCH3, AMFR, UTRN, MED20, ERCC5, RETREG3, E2F7, ZNF280D, HMCES, IFI35, ABAT, MTTP, COX10, TNRC18, ZNF485, FBXO44,
ACAD9, MOCS2, PCNX2, EEFSEC, ARHGEF12, CCDC88A, PUSL1, EML2, TAF6L, TMIGD1, ZNF335, COBLL1, TXNDC11, SRSF1, NUMB, SEC24C, SGK1, RPL6, ZNF540, TESMIN, AKT1S1, LGR4, CELSR2, CABP1, VDAC1,
RNF39, BRPF1, NTAN1, ZNF446, THSD7A, S100A11, GPAA1, ASPSCR1, RNF130, DTX3L, AGAP2, RASSF4, GPCPD1, LIG4, GRK4, ZNF260, TENM3, KLHL27, GALNT14, CREM, KCNB2, LONRF1, HDAC2, PRDM1, ATN1,
RAB11FIP5, CCDC40, ITGA3, EIF4A2, CAPZA1, LRRC8D, DPP9, LIAS, NELFA, C19orf44, VANGL1, LZTR1, DMKN, CALM1, ZNF823, CCDC15, ADGRV1, TSPAN11, UBR5, CHD1L, REEP5, YARS1, MRPS34, RRM2B, NSUN6,
ACAA2, GPR83, TFB1M, SH2D3C, ATP13A3, NMRAL1, IMMT, HCFC1R1, CREB3L1, NCEH1, HES1, TPBGL, WRAP73, ZFHX2, ARPP19, NEMP2, KLF7, CCDC33, MNX1, RBP1, HSPB9, PRR5, AGFG2, ADNP2, SLC30A3,
RANGAP1, PCED1A, PRKN, MAN2C1, PELI1, NRCAM, LAMC1, KBTBD7, ST8SIA2, ERCC6, SLC25A32, MARCHF8, ANXA6, TDRKH, RHOD, KRT18, ATP6V0A1, ANKEF1, CIT, ATP1A1, USP51, EN2, HERC4, FBXO9, ABHD11,
BCL7A, PDK1, ZNF256, SARNP, NUBPL, NMT1, SLCO4A1, PHYHIP, DOLK, BTBD6, KCND2, L3MBTL4, ERICH1, ING4, PRKG1, LRBA, SLC2A6, SEMA4D, UBXN2A, ROR1, FOXA1, BLVRB, ADARB1, HRH3, SNAPC2,
FARP2, BEND6, CAMK2D, USP54, DNAJC5, LTBP2, ARHGEF2, TOMM40, USP13, CASTOR1, TAF4, HSF2, CDK10, B9D1, CRHR2, PTBP3, DXO, ECI1, ZNF630, POLD4, HLX, THAP3, DAB1, TBPL1, ANXA11,
FUZ, DHRS12, KLHDC1, DNAJB11, ITSN2, CDC25C, CEACAM7, MTFMT, CIP2A, SMYD4, CPEB2, SEMA3B, MAST2, LRWD1, SIX5, APBB3, TPM3, HMGA1, STUB1, INAFM1, TIMM8B, ZNF101, ZNFX1, MEF2A, SNX16,
FNDC3B, APAF1, ANKRD24, TBCEL, HSPA9, NUP62, GTF2H3, PPP1R21, SPTAN1, APOM, MTFR2, NOL7, PPP1R42, C15orf61, ACCS, PAN2, PVALB, TAFA2, PHF14, CCNK, CCDC171, ALDH3A2, ZNF641, LIMS2, SNAP91,
SIAH2, PINK1, TSNAXIP1, RFX7, DUSP16, GLCCI1, SMIM13, TRAPPC6A, GDI1, KIAA1755, MYO1B, BRCA2, SFT2D1, TBC1D14, L3HYPDH, HOXB9, ARFGAP2, PTGR1, RALB, PPP3R1, RUNDC3A, FAM111A, STAT5B, TAF1C, SUPT5H,
CDC42EP1, CASTOR2, SH3D19, LIN9, SUCLG2, SMIM8, KCNIP2, PPP4R1, UBTD1, SLC16A11, TMEM18, DMRT3, PTAR1, MPG, TSLIG3B, DERL1, MVK, C9orf85, MMP2, TEX30, ZNF528, MZT1, PCNP, KLF13, FJX1,
FGFR4, NICN1, DUSP5, GPR180, ASGR1, NRXN3, EGR2, ACYP2, SERTAD3, ALKBH4, WNT1, HIRIP3, MANF, USP2, TRIM39, SMG9, PBXIP1, RAP2A, IFT25, ANP32E, LGI3, ROR2, PPFIA1, KCNJ10, CIB1,
MRM1, SNRPA1, MYLIP, MDFIC, TBC1D8, TIMM9, BEST3, HSPA5, SH3BP1, PPP2R2C, LPAR3, TMEM14C, NDE1, FGFR1, SPIN4, SELENOW, FHOD1, URB2, SIRT2, BCL9, RHOB, XPOT, DRG1, HIVEP1, RNFT1,
RBM4B, RTL5, PHACTR2, CDV3, CACNB3, APH1B, RAI14, ZDHHC6, EVL, ITGB1, KIF26A, HES4, AADAT, TIMM17A, SETD1A, CAPN1, STK35, TAMALIN, SPRYD4, GNAS, SYVN1, BHLHE41, GCHFR, GDPGP1, RPAP2,
DIPK1A, NKAIN2, THEM4, L3MBTL3, PACRG, SLC7A1, ATAD2, GYS1, KCNS3, INHBE, WDR11, FBXL19, APBB2, DRC3, SETD6, GNG5, TMEM9, LTBP1, TXNL4A, IGBP1, ARRDC4, CEP131, TRIP6, AK7, SLC38A4,
PSMD13, KIF11, RNPS1, MVD, ZNF180, MDM4, KRIT1, RNF44, PFKFB4, ARC, RAE1, MCCC1, CA2, SRGAP3, RPS26, RAVER2, FOSL2, PDGFD, MSH6, BBX, LARP1, EAF1, C9orf72, PROKR1, PPP1R18,
DENND3, KLHL23, DDX49, PIERCE2, KLHDC9, CTSC, MFSD12, CYSRT1, GPBP1, JARID2, LMCD1, CEBPA, SRC, ZNF672, CNBD2, ZNF771, ZNF839, SPATA13, RNF41, PGBD3, FAIM, CKAP4, ZNF23, ILDR2, TGFBR3L,
POLR2I, SLC9A5, DUSP4, CCNYL1, PRPF38B, SS18L2, CFLAR, RCCD1, GBX2, REST, CYRIB, MRPS27, LMTK3, PTER, PIK3AP1, NCOA1, GCSH, VEGFC, ELL3, METTL6, MTRR, RPF2, OXLD1, RPL26L1, HNRNPD,
PIK3IP1, KCNK9, BCL7B, DYRK4, KRTCAP2, STK32C, ZNF512B, MTRF1L, EPSTI1, SLU7, EVA1B, METTL15, LIMD1, GPHRB, INTS6, BECN1, MRPL43, CALR, KCNJ2, TPRN, HPS4, RNF38, TTC13, PLEKHM3, SLC35B3,
RCOR2, DCLK3, GLRX5, EML3, LINGO1, CCDC61, ESYT1, SPAG4, TP53BP1, WEE1, SRR, DENND1B, ISCA2, AKAP8, ZNF516, SSR4, PRDX3, NFKBIL1, C2orf42, TSPAN13, RAPGEF3, SPRTN, ARHGAP11B, COLGALT1, C14orf132,
PTGDS, TMEM231, VWA1, OSBPL1A, PHF3, PA2G4, ESPN, NEBL, TRMT13, DGKE, CLCN5, CHPT1, CIZ1, ZEB2, GATA6, MAGI2, GADL1, MAP4K5, FXYD7, TMEM185A, IFT140, TSC22D1, PAAF1, DNAJC18, ZNF821,
EBF3, USP45, CELF3, HAPSTR1, HAS3, RBM47, MTCL3, MAPRE2, PMAIP1, ZNF365, SMC1A, SLC35A1, PHF10, ESD, HDGFL3, AFMID, ZBTB9, DBP, HDAC11, USP15, TLNRD1, SLC25A37, CLDN23, IL4I1, LZTS2,
SH2D7, RPL39, NDUFA10, TRIM47, IRF8, DYNLRB1, ACTR10, TULP4, RPP21, CACNA1A, TCF7L1, CCDC146, SLC30A7, MTMR7, ELK1, PTMA, BRD9, PYCR2, FAM81A, MAK16, DNAJC11, TTC32, ZNF711, PUM2, EFCAB7,
PDHA1, TSPAN3, TENT2, FAR1, PGAM5, SYT6, CHD9, CCDC71L, CREG2, SLC27A4, NCAPD2, TDP1, KAZALD1, CYREN, HS1BP3, CBY1, GBA2, TNS1, LAMA3, DOCK7, SPNS1, C4orf36, RARA, SLC2A8, GUCY1B1,
CIRBP, ETV4, IRF2BPL, HOXA7, POU2F2, BCL11A, ZNF17, NBPF12, TTLL5, ADGRE2, ZNF384, NCOA2, IRX5, OBSL1, MYO1C, IL15RA, LAMTOR5, PLEKHF1, CCT7, ECI2, AIMP2, CFAP74, GALNT13, SGK3, LRIG3,
MRPS23, RPP14, RRAGD, ANAPC16, ARRB2, CNTD1, SMAD1, UCK1, UBXN8, PRR14, TRPV3, RPS23, HIP1R, C2, OGDH, GPRC5A, GALK2, CLHC1, HOMEZ, RNF145, ERRFI1, ZNF140, BACE2, DLST, MCOLN3,
ROCK1, PARP8, TGM2, OSBPL11, NDC1, TIMP1, C7orf25, ORMDL2, RNPEPL1, LMO4, MRPL40, EDEM1, ZBTB49, RAB27A, TOP2B, GGACT, PSMG3, TRPV2, RHOA, NR2E1, MIB1, DCUN1D1, ETFBKMT, CAAP1, FAM171A1,
MDGA1, SMO, HEY2, TMEM221, STAC2, LY6G6D, H1-3, MAFA, SLC71A2, CORO2B, TBCK, BBLN, SPEF2, ZBTB45, SLC27A6, MCM9, NDUFAF1, MRPL38, CDHR1, TARS1, MAPK1, SESN1, RAG1, RBM15, CS,
IFI27L2, TMEM163, DPY19L2, NLN, PREX1, LITAF, TDH, TEAD4, TRIM13, TLE5, MYRIP, INIP, EEF1D, SP8, MERTK, SIRT1, WDR31, VARS1, ASH2L, ZNF319, GORASP2, HMGCLL1, MARF1, MSX1, DDX6,
FAM76A, RUVBL2, CMC4, PTCH1, D2HGDH, LNPK, CLPB, NEMF, ITPKA, SIRT6, GNAO1, FZD4, FAM167A, TMLHE, PRPF18, MBIP, TBCCD1, ZMPSTE24, PLAAT1, GSG1L, SMTNL2, FAM222A, SPEG, ONECUT2, CAD,
EIF4E2, SLC67A2, HOXB3, FBH1, SEC63, ERI2, VPS51, DRC8, ZFAND6, PNO1, CHST15, KCNH3, PECR, TGFB1, ACTN2, SETBP1, ZNF580, ATP11A, MSI1, RTEL1, UTP15, PHF12, TRPC3, ARL8A, COQ5,
FBXL14, HOXD1, ZFYVE9, PEPD, AMER1, CGNL1, MLST8, CERS6, TIGAR, MITF, ZFPM1, CABIN1, SCAMP2, IRF3, ARID5B, ZNF668, GTPBP1, CCDC88C, TGFBR1, PDK3, GPR12, KDM4C, GALNT1, CD63, BARHL1,
MYL5, DMXL2, MAEA, MARCHF5, KANSL1L, USP32, NIPAL3, UBE3D, CEP20, ARFGEF3, RFC4, MACO1, SATB2, XRCC1, RALGAPA1, MAPDA, RNASEH1, NUP214, RFTN1, ENTREP2, SKIC3, NEK10, TMEM87A, TMEM135, EPB41,
CEP41, PRUNE2, ENTPD6, TLCD1, MED12L, TMCC3, VASH2, SMIM14, SCO2, TRIM11, CRLF3, ATAT1, KIAA0930, ARL14EPL, TTC28, PPAT, YIF1A, STRA6, RAB3D, CHST8, SPAG7, LRRC57, JPT2, SLCO5A1, MAP2K5,
ZNF740, FHIP2B, NRXN2, MECR, RPL5, TACC2, XPO7, TGIF2-RAB5IF, SDHAF2, SCAPER, CFL2, PARP9, LIMCH1, KGD4, HOXD3, FNTA, ABCG1, FAM76B, PROSER2, KAT2B, CTSO, NHSL3, SLC33A2, RIMS1, DHPS,
EHD4, SCRIB, WSB1, SKP1, ADAMTSL4, FAM218A, CGRRF1, ARHGEF10, TMEM200B, STEAP1, RTKN, SH3GL3, FAM227A, ZNF274, PRKAG2, ZNF235, BRPF3, MRPS31, COA1, YRDC, STPG1, SLC2A1, NDUFV2, SLIT3, PLEKHO2,
HTT, HIP1, VGF, ENOX2, KCNJ5-AS1, DPYSL5, DSTYK, PEX26, ACO2, ADAM23, ZNF251, HADH, ABTB1, PGRMC2, DGAT2, PIANP, COX6B1, TBCB, GOLGA8B, DUT, ARF3, RPS17, MUL1, EHD1, MAT2A,
KRAS, NUCKS1, MMP23B, TAPT1, EIF4E3, PRKCD, CCDC112, MTMR9, PRADC1, RPL9, ATP11B, CHIC2, AKAP12, TCTA, NIM1K, GRK3, SREBF2, SAR1A, FXR1, SFTPC, PIGS, EMC1, PAQR9, DDAH2, C2CD5,
STARD4, SLC31A1, ST6GAL1, RNASEK-C17orf49, ASAP1, METTL9, ERC2, LRRC34, PRKAA2, LYRM1, PRKAR1A, CD9, SYN2, FMN1, NFATC2IP, POU4F1, EXOSC1, EED, MEX3C, MMAB, BMPER, UBIAD1, NOLC1, B4GALT6, PHOSPHO2,
PMS1, PWP1, EIF4A1, GPC4, KLHL11, MASP2, DHX34, ATP6V0E2, DYNLL1, PIGA, YWHAZ, PABPN1, RGS9BP, FLI1, IL17RB, CTDP1, LY6K, PMM2, ZNF362, ABR, CDC42SE1, OSMR, DLL4, HNRNPDL, PSAPL1,
ITGA2B, ACER2, CPE, PPFIA3, UGT8, LMF1, ZNF787, USF1, CNOT8, GRB2, PBX1, SPATS2, SF3A3, ARB2A, ZCCHC7, ELAPOR2, TSHZ3, CAP2, PROCR, GCGR, PDCD7, ISM2, YTHDC1, PPP2R5B, KLHL9,
ATP6AP2, TAF9, ISG20, USP39, HERC3, OGT, RASL10B, SPCS2, ZBTB14, PSORS1C1, CCNF, DNER, MAPK8IP1, USP9X, PWWP2A, ORC2, YBEY, FBXO34, GPAT3, DNAJB1, IMMP2L, KPNA4, VASP, ATP8B2, KCNQ1,
IRS1, ATP9B, CRACD, LTBP4, BAIAP2L1, GPKOW, MYCL, MRM3, DCDC2, SLC6A8, CT62, GTF3C1, CALR3, OAZ3, MBD2, POLR2A, EZH2, RAB37, EPOR, ARL5B, C10orf143, ATP2B1, PTPRU, MTNAP1, MUS81,
FOXJ2, TMEM11, RBM39, PRUNE1, ATF7IP, LIF, NKX2-1, ATG12, ATAD3B, RCL1, MT1F, TARS2, PRPF6, SLC9B2, TMPPE, PIK3R5, ARHGEF11, VIRMA, KIAA1328, ISG15, HTATSF1, MRPL33, ULK3, PKP4, STX4,
POPDC1, USP34, AIG1, TMCO1, LYPD5, SNX10, EFNB3, FPGS, MARCHF10, IKZF2, NUMBL, FAABTP, PTGES2, NSD1, ADPRS, HACE1, HAT1, GON7, FOXN3, PRR7, CSNK2A2, MAFK, DHX58, CALU, GID8,
TPPP, CDK3, FYRD1, NPC2, KCNH8, ZBED8L, CTTNBP2, SHOC2, TGIF1, HDAC7, GTF3C5, TLE2, SYTL1, PHKG1, ATP5F1D, FBXO2, GLUD1, GXYLT1, CHD8, ACD, FGF13, PCF11, RPL36AL, BCL7C, BAG6,
VPS37D, FUNDC1, TFEB, COQ7, CARF, APMAP, MINDY1, RGS7BP, POGLUT3, SMUG1, TOX, SNX17, RAD50, SMAD5, TEC, PHF19, BEX4, RAN, DEAF1, GNAI1, CENPS, EMC3, LIPA, FRMD5, HAUS2,
ZBTB12, ETFRF1, SLC20A2, AFTPH, EEIG1, SLC27A5, CA12, KIAA0040, DUSP15, SLC38A2, ISLR2, HSD17B11, MOB4, U2SURP, SDHC, DZIP3, HEATR5A, SYT17, LMBRD2, SH3BGRL3, ARF4, RAP1GAP, GSTCD, SUSD4, CYTH1,
HLA-DMA, ARHGAP10, TMEM79, PXMP2, ZNF688, SHLD2, PSPH, NDUFAF4, NBL1, CEBPG, SRCAP, ECHDC1, CCDC127, NNT, WDR26, CAST, KCNN1, FARSB, FAM174B, NXNL2, RNF43, TMEM144, PRR29, PERP, ECE1,
PRELID3A, NOPCHAP1, ZNF622, CENPM, STX6, FBXW8, ZNF514, MRPL39, ING2, SNCA, TMEM258, MAPK4, STK11IP, DEDD2, NAPA, CHID1, CBX7, MPHOSPH6, RPS8, NRF1, MTIF2, SF3B5, ZNF572, MRTO4, DELE1,
HNRNPL, RUBCN, KBTBD2, TTC9, VPS39, SYCP2, AMPH, ACE, ARRDC2, TAF13, PLK4, NOP16, ZFX, WDR82, TSEN54, CDYL2, CEP76, OSGIN1, INTS11, ZNF674, AHRR, VXN, HDGFL2, DPP3, ZNF425,
ZNF7, CCDC24, RIMS2, IDH1, GPT2, TSC22D4, SMARCC1, MXI1, MYH9, TMEM50A, SPG21, FOXN2, RIOK1, HSD17B7, FOXC1, STN1, PLXND1, RICTOR, RPUSD1, CFAP97, HOXD8, C1orf53, PLPP6, COX5B, GRAMD1B,
MTHFD2L, GNA13, HOXB6, VSNL1, CPSF6, KANK1, RCN2, DAP, MED8, PTP4A2, PLCB3, LIN37, RPL27A, PDX1, WNT9A, ALAD, IFRD1, MARK3, ARF5, RNF103, ZNF566, UBE2T, RAB31, MMP25, BRCC3,
DIXDC1, ITPA, SNRNP48, COX6B2, ZNF282, AP2M1, MARK1, ADNP, ZNF846, MANBAL, AP4B1, DCPH1, WDR73, TMEM59, RB1CC1, MCRS1, PAK2, WIPI2, SUPT3H, RASGEF1B, KCTD13, P3H1, KANK3, TUT1, CHST7,
AKT3, CIC, SYNGR3, GPR157, TAF10, XKR6, SLC35D2, DCTD, FLT1, SREK1, OGFRL1, MAN1C1, ZNF354B, PRPS2, SLC7A6, ZNF182, KCNA3, TMEM37, CUL5, YKT6, PACRGL, POLR3H, PPP2R2D, PITPNM2, CCNDBP1,
ANLN, DCLRE1B, APOLD1, SLC40A1, SYPL1, ARHGEF3, UBE2G1, FAM219B, TPP1, ZBED11, GRHPR, TRIM2, POMT2, INTS13, RAB9B, GGN, VPS29, NDUFB2, NYAP1, NFKBIB, TLK2, PODXL, PPARG, TRMT44, PAPSS1,
TLN1, TSPAN9, CDH2, TMEM38A, B4GALT5, SIRT5, CCDC85C, BDKRB2, ZNF318, CNGA1, CCNE2, C6orf141, STAT6, PRPF4, BACH2, NSD2, HEXA, PABPC1, HMGCR, RAB40B, SLC68A1, SOS2, NAA20, SLC13A5, EOGT,
MED16, PDXDC1, MTMR4, EIF5A, MARK2, RREB1, ATF4, WASF1, PLPP5, TSPAN10, UBALD1, CELF4, XIAP, PARP12, RRS1, CDC42, DENND5A, CABYR, TRIP13, EI24, DNAJB9, GATA2, FADS3, SACK1E, NBPF11,
IFI30, ZNF594, VIM, PARL, RAD17, COIL, TMEM205, ADD1, CPED1, RPS10-NUDT3, BACH1, LYPLAL1, SIAH1, BHLHA15, CCDC47, TRIM65, PYM1, YIF1B, DNPEP, PHC2, SYNPO, GPR137B, PINX1, TP53I13, ALDH16A1,
HPS5, SARM1, FZD1, ZNF615, TEX22, ZNF718, RNF24, PTBP2, GFI1B, ATP5F1A, POLR3D, CELF2, PLXNA4, STIM2, NAA35, OTUD1, P2RX2, GINS1, SLC25A23, DDX23, FUNDC2, TSLP, ZBTB4, AGO1, BCAS3,
FRMD6, SLC24A1, CTNND1, NTAQ1, IL20RA, RGMA, WBP4, ACADL, SLC35G1, ARHGAP23, TBC1D10B, UBE2Q2, ZNF286A, PCCB, NOC4L, AURKB, MZT2B, CPLX1, HEATR5B, TRIOBP, FOXO3, TAF5L, POLD2, KLHL28, ANKRD46,
PEX5, MSANTD2, IQCC, CYP24A1, TTC39A, EPHB4, GSN, ATP5ME, APOBEC3D, TMSB15A, TMCC1, PPP1R12C, UBE2H, GSR, MAPK11, HOXA10, IL23A, RIMKLB, SPACA5, DDX51, CRBN, MBOAT2, NDUFAF3, TRIM7, PPP1R9A,
KITLG, EXD1, C11orf68, PKM, ACVR1B, FADS2, GALNT11, NOL4L, BBS12, ABHD3, PPP1CB, UNC5B, DNAJC6, TCP11L2, MCM3AP, SLC43A1, RGS14, ZNF77, SORT1, ISG20L2, FBXL6, TBC1D10A, PRKACB, CAPG, BRWD1,
S100A4, NLRP1, ZNF48, MNT, TWF2, SURF2, TOP6BL, C8orf88, C1QL4, ZNF775, LRCH4, ENOPH1, KLHL17, KHK, SCG3, LDAF1, METTL14, TRMU, BAG5, RBM25, TMEM181, EIF2D, TBX6, NFKB1, OSBP2,
ZNF34, MRPL14, LYST, PPP2R3A, RPA3, NEDD4L, KMT2E, ARFGEF2, ZAR1L, C10orf53, SLC31A2, LTBP3, PTPN18, ZNF513, ANKRD33B, ART5, EFL1, MED30, RABGGTA, ANKS1B, IGF2R, ATP8B4, URB1, FSTL3, ZMIZ1,
TEF, WTAP, PTPRH, CXADR, ZNF24, GNAL, FIGN, POLA1, EPS8, MIPOL1, PRTG, TLCD3B, SLMAP, CR2, CYLD, LRRC52, ST7, CCDC9, ZDHHC22, KANSL2, TRIM14, BRD4, RAD18, DUSP3, TBC1D30,
TMEM266, MELK, ZNF512, PCYT2, GARRE1, ERGIC3, PRRT4, IFT88, KCTD6, HBS1L, PLEKHH1, ID1, HIPK2, FMNL2, SVOP, RPS16, RASIP1, HRK, NUS1, SLC39A3, HELZ, RAB10, ATXN7, NES, VPS37B,
SLC25A6, SLC19A1, NUP37, PSME4, GCA, LIMS1, MYO6, RBM4, ARPC4-TTLL3, TGS1, DPP7, ZNF639, IREB2, RASEF, IDUA, ZBED5, EFEMP1, LYRM2, IGSF9B, RPL34, ATP1B1, TSSK3, PNPLA2, ATP1A3, PAIP2B,
LACTB, ACY1, HAGH, CA11, RABL3, CIRSR, HTD2, STOX1, VAT1, PRKACA, CXXC4, CLDND1, FBRSL1, ZNF398, HECA, NKD2, RAD23B, LIFR, ALKBH6, UQCC6, UPF3B, ADGRB3, ZNF221, ABCF1, PCK2,
SNX25, CLU, ACOT13, RACGAP1, DNMT1, MBD1, GDF15, RNH1, WDR54, TMEM91, INAFM2, EVI5L, ACSS3, APPBP2, TSR1, OSTM1, TRNAU1AP, PRRC2B, SRRD, SMIM19, NPY, ARL6, CAPRIN2, HDDC2, KANK2,
TP53BP2, LSM3, LAMP1, ETHE1, ANKRD16, SETD5, ZBTB21, NUDT3, CDC20B, LRRCC1, DLG1, RILPL1, BLVRA, GTF2E2, CARMIL2, SPECC1, CREB3, IPO13, CFL1, NR4A1, STON2, PPHLN1, NR4A2, SELENOS, RNF7,
KCNAB2, LEMD2, MADCAM1, KIAA1958, DNM3, RAP1GAP2, ISL1, NUDT8, SPRY2, ZNF620, GTF2H1, ACTG1, STK40, TASOR2, EFNA2, MTHFS, NADK2, PTCD1, NR1H2, NAT9, CHRNA3, ETV5, DYNLT3, ROM1, ZBTB38,
RHOBTB1, TLK1, GDF9, RERG, DRAM1, NXPH1, USP20, ACACA, LMNB2, PGRMC1, CTNNA1, GAS2L1, BTF3L4, ELOC, TMEM263, CCNA1, CENPBD1P, FAAP20, CAMK4, NUDT4, SCAMP5, SETDB2, SPART, ZNF783, PRR5-ARHGAP8,
UQCRH, FKBP8, PDP2, VSX1, TFDP2, FBXW2, TXNDC5, UBR1, PNCK, TECPR2, SIX2, MAEL, POGK, SLC12A9, MSMO1, CEPT1, TRMT10B, YOD1, MEGF6, DDX19A, DAB2IP, RNF138, NDUFS1, SLC66A2, AKAP1,
SP4, RASAL2, ASCC1, TRIM32, CLTA, ORAI1, SMAD2, ASPHD1, PRSS35, TMEM161B, TVP23B, SEL1L2, ABCG4, MON1A, SELENOF, GHITM, MRPL57, GCLM, MAGED1, TNFAIP1, PPFIA2, TIMM44, LRIF1, NF1, FAHD1,
ZMYM2, STAT2, MFF, C1orf50, RPRM, ARVCF, MTMR2, VDR, CYP1A1, NAPEPLD, GTPBP10, NUP50, CXCR4, ATP6V1G2, CCL2, CFAP410, PTPRD, GPER1, PPP1R3F, FEM1B, CEP85L, CEP19, ZNF521, RBM19, DTWD1,
EPN1, GPR68, SMIM7, TPM4, SYNJ1, ARAP2, BRSK2, RPL18A, BLOC1S5, OCC1, SLC66A1, CKB, BUB3, EMX1, ME1, MAN1A1, CYB5D2, RNASEK, PER1, MTX2, CPSF7, SNAP23, FADS1, DNAI3, HEG1,
GLI3, RNF220, USP14, ETNK2, PRKCA, GRIN3B, SLC48A1, PPA1, DNAJB4, USP44, OXR1, TCEA2, KDM6A, SGMS2, PELO, TMEM169, ANKRD52, AGTPBP1, UNC5C, KCNC1, SLC25A29, CCNB1, NSL1, U2AF1L4, NAA10,
MTMR11, TWF1, BTBD10, VPS50, C6orf136, SLC35B1, CPEB4, CRYL1, FOXP2, C1QL3, KCNK12, LYNX1, CNTN1, TRPM2, MSRB3, MYO5C, SLF2, PPM1H, REPIN1, PRRC1, PKIB, CENPS-CORT, RRP1, RBM5, GPSM3,
TPMT, C18orf21, JAKMIP2, HOXD10, RPRD2, MGST1, SPOCK1, ZKSCAN1, ANKRD18A, ATP7A, MNAT1, RADIL, CHST3, SCYL2, RGL1, CCDC12, CAMK2G, NDFIP1, IFITM3, ZNF286B, INTU, CANX, FKBP4, ZNF582, XBP1,
MPHOSPH9, SOCS4, GPHN, RFESD, BEND7, ITGA1, AVPR1B, WDR87, TMEM200C, TJP1, COMMD3, ZNF195, BBS4, NBPF3, PURA, SESN3, TIMELESS, TMEM220, NUDCD2, SNCB, WIPI1, DACT1, ATP8B1, FBXO41, PSRC1,
BICD2, DCAF15, RNF168, HOOK3, CNOT4, USP36, ZFYVE26, MORC3, ZNF217, NDUFB3, WNT5B, TRIM52, CBX3, RBBP5, AGPAT1, STMN1, NR3C2, IGDCC4, MPRIP, TRAF1, SP3, NELL1, PDE12, NSMCE1, IGFL4,
DAB2, CELSR1, TYMS, TMEM160, DLGAP4, NABP2, SQSTM1, GCLC, FBXO5, ALDOA, CFAP73, DGKA, PANK3, P4HTM, CAMLG, ATE1, DDX50, ARID4B, LRAT, SFXN5, RBM26, MYO9B, PGM2L1, KRT8, SFXN2,
DPYSL3, TOP2A, PLEKHF2, UQCRQ, RPL22, PPCDC, DTNB, POU2AF1, KIAA1217, DGKK, ZC2HC1C, ACVR1, CSAD, SCRN2, ISOC2, SLITRK5, PARN, NFKB2, NEURL4, NFRKB, GSS, MATCAP1, SERINC4, EHBP1, SUMO1,
AGL, TPP2, BAIAP2, DPH7, METTL25B, ZNF322, SAXO5, NPPC, DEK, BCAP31, ITGA7, ABI3BP, TEDC2, NEK9, CCND2, NHP2, GDE1, EBAG9, SURF1, CPLANE2, MSRA, RERE, MYLK, CRIP2, LARP6,
CDH24, POC1B-GALNT4, LYPLA2, ABL2, PTTG1IP, RBM18, SNX8, FBXO48, GID4, ERBB2, SPECC1L, TTLL12, HTR3A, NLGN1, NPY2R, PLAUR, CADPS2, SCAF4, POLR3A, ALOX5, CCNQ, KIFC2, LMO7, ELAVL2, PSMC4,
PRKCE, RAB8A
